# outer kinetochore

Organism: Candida dubliniensis CD36
Source: Gene Ontology annotations
Aspect: cellular component
Evidence codes: IEA electronic annotation

The region of a kinetochore most external to centromeric DNA; this outer region mediates kinetochore-microtubule interactions.

Genes annotated directly (2):
- CD36_34770 (uncharacterized protein): part of, IEA
- CD36_27700 (kinetochore-associated Ndc80 complex subunit): part of, IEA

Further genes annotated to more specific terms (5):
ASK1 CD36_01010 CD36_31230 DUO1 SPC34

Identifier: GO:0000940
Synonyms: condensed chromosome outer kinetochore; condensed nuclear chromosome outer kinetochore; outer kinetochore of condensed chromosome; outer kinetochore of condensed nuclear chromosome
Parent terms: is a protein-containing complex; part of kinetochore
Child terms with annotated genes: MIS12/MIND type complex (1); Ndc80 complex (1); DASH complex (3)
